Transcription factor: HSF5 (heat shock transcription factor 5)
Species: Homo sapiens
Database: ChEA3 tissue library, heart
Content: genes co-expressed with the factor in samples of this tissue

Co-expressed genes (300):
HCRT, STOML3, NT5DC4, OBP2A, KRT77, OC90, NPPC, HBZP1, MTND4LP1, IFNL4P1, HBZ, TRAV16, OBP2B, MTNR1A, RP5-831C21.1, GOLGA8UP, H2AC9P, TRIM50, SSTR4, BNIP3P9, RP11-373N24.2, ABCB10P1, AC108479.2, HTR1A, ADAD1,
RP11-434C1.4, RP11-1K3.1, TAAR6, TBC1D3P1, OR6T1, RP11-667M19.5, RP4-730D4.1, HMGA1P5, RP11-106M3.5, RP11-178C3.7, RP11-68D16.1, AC104650.1, CLEC2L, HBE1, RP11-460N20.3, KB-1562D12.2, TIMD4, IL37, PLVAP, NF1P4, RP11-302M6.4, GRXCR1, DUX4L17, RP11-392E22.3, ASB17,
RP11-21I4.2, PRELID1P2, SLC27A3, RP11-351I24.3, MKRN6P, ANKRD26P3, CTC-512J12.6, CTD-2318O12.1, THEMIS3P, AC010740.1, ARIH2P1, PPP1R14BP2, FHP1, CACNG5, AC009065.1, MPPE1P1, TRAJ28, TRMT112P3, MAGEA9B, CTC-224D3.1, AC097533.1, RP11-435I10.5, LY6G6D, RP11-81M19.1, ZNRF4,
OR9G4, RP11-325M4.2, FABP5P6, DYTN, REN, SLC25A6P6, RP11-206P5.2, RP11-255A11.4, RP11-261C10.8, CTC-320C6.1, OTOF, CCT8L2, GAB4, RP11-813N20.2, FAHD2P1, TSPY8, POU3F1, PKLR, MAGEE2, ZFP57, TBX22, HSPD1P3, AC021016.7, TSPY2, LACRT,
RP11-536P16.5, MAGEB1, SOCS5P2, AC005740.4, BTBD17, RP4-560B9.4, RP11-541E12.1, OR5F2P, OR2M2, ART2BP, RP11-140I16.2, RP11-451H23.2, MTND6P20, OR10G8, CTD-2620I22.2, RP11-126O22.10, RP11-583F24.5, GARIN3, DYNLT3P1, CDRT15P2, RP11-368M16.5, OR2B2, AC004022.8, AC079354.6, PRSS33,
RP11-736I10.2, CTD-2195M15.1, RP11-1180F24.3, ETV3L, GRM2, SLC35D3, AC084121.17, RPL7L1P8, SPATA31B1P, SNX19P1, ABHD17AP3, RP1-96H9.5, PHB1P4, RSL24D1P1, RP11-551L14.7, CTD-2224J9.4, CTD-2336H13.1, IFNL3P1, RPL21P38, RPL36AP45, ATP6V0CP3, BARHL2, RP11-505O17.1, OR6M1, TUBBP9,
PGAM1P1, TTC39DP, RP11-757O6.6, SNRPCP8, NEUROG2, PWWP2AP1, RHOT1P1, LA16C-349E11.1, TAAR5, MSLNL, NYX, PRAMEF34P, RP11-215A19.2, AKAIN1, RP11-529J17.1, USP17L8, C6orf118, VCY, VCY1B, RP11-536C10.12, RP11-471N19.1, RP1-4G17.5, RP11-1H8.1, C8orf89, RP11-973N13.2,
RP11-49G2.4, HMGB1P17, RP4-673D20.4, GAGE2E, GAPDHP52, OR6R1P, RP13-279N23.2, RP11-342M1.7, SPATA31E3P, TMEM174, KNOP1P5, SPATA31C2, INSL5, DUX4L34, CDC42P5, RP11-431K24.2, OR2AG1, AMY1C, SNRPCP16, RP11-210H10__A.1, PKD2L1, AC016700.6, RP11-719N22.1, U40455.1, ACY3,
RP11-62L10.1, HCG4P8, DPYSL5, CTD-3088G3.4, UQCRHP1, GAS2L1P1, SCGN, SNRPGP10, RP11-959F10.6, CERS3, RP3-366N23.4, RPS24P7, CTD-2367A17.1, STATH, TUBB8P8, SAGE4P, PPP1R11P2, RP11-540B6.2, CCL4L2, EQTN, U82695.5, ATP5MC1P5, PRL, PBX2P1, RP11-540B6.3,
AC079741.2, AC027124.2, FAM90A28P, COL20A1, SMIM45, RBMX2P2, FXYD7, RP11-84C10.1, RP11-481E4.1, LGALS7, RP11-472F14.4, C18orf63, AC009313.2, AKR1B1P7, RP11-350E12.4, MUPP, HSPD1P18, RP11-817O13.1, AC108938.3, SPMIP9, RP11-963H4.2, RP13-766D20.1, SLC17A3, LYPLA2P2, RP5-901A4.4,
RP4-620E11.5, RPL39P34, RP11-301G21.1, KRT74, MRPS18CP6, BNIP3P15, HAUS1P3, CTD-2555K7.1, RPL12P9, OR5H8, YY1P2, CTC-412M14.6, RP11-419M24.4, PRDX3P3, ACOT12, HMGN2P19, CRYGFP, NDUFS5P5, HS3ST6, OR9R1P, MAGEA9, NPR1, NKX6-3, OR1B1, RP1-85D24.3,
RP11-49E18.1, CTD-2643K12.1, RP11-126O22.11, AF196972.3, SNRPGP8, RP11-613F22.7, RP11-552O4.2, GAPDHP48, RPL12P48, ZNF705CP, OR8B8, ELK2BP, RP11-98L5.4, SMCO4P1, HNRNPA1P18, RP11-158N24.1, LL0XNC01-16G2.1, AC004920.2, AC007387.2, AC104073.1, PKP4P1, RP11-707M1.7, RP11-30K9.7, RP11-56L13.4, RP11-804M7.2
